# Fork head domain conserved site1

Organism: Homo sapiens
Source: Harmonizome dataset InterPro Predicted Protein Domain Annotations
Set type: protein domain
Association: protein-protein domain associations by sequence similarity to domain signatures
Measurement: association by computational motif search

Genes (46):
FOXA2 FOXI3 FOXG1 FOXJ3 FOXN3 FOXQ1 FOXH1 FOXO4 FOXJ2 FOXI2 FOXB1 FOXB2 FOXD4L3 FOXL2 FOXP2 FOXK1 FOXC2 FOXD3 FOXD2 FOXE1 FOXP4 FOXE3 FOXF1 FOXK2 FOXM1
FOXD4 FOXP3 FOXD4L4 FOXP1 FOXD4L5 FOXD1 FOXD4L1 FOXN2 FOXL1 FOXN1 FOXF2 FOXS1 FOXD4L6 FOXA3 FOXA1 FOXC1 FOXJ1 FOXO3 FOXO1 FOXN4 FOXI1

Link: https://www.ebi.ac.uk/interpro/entry/IPR018122
